Gene set: diabetic retinopathy
Species: Homo sapiens
Database: Harmonizome dataset GWASdb SNP-Disease Associations
Description: Disease of the RETINA as a complication of DIABETES MELLITUS. It is characterized by the progressive microvascular complications, such as ANEURYSM, interretinal EDEMA, and intraocular PATHOLOGIC NEOVASCULARIZATION. (Experimental Factor Ontology, EFO_0003770)
Link: http://jjwanglab.org/gwasdb/gwasdb2/gwasdb2/go_trait/DOID:8947
Set type: disease
Association: gene-disease associations by manual GWAS curation
Measurement: genetic association by data aggregation from genome-wide association and other genetic association studies

Genes (96):
- KIAA0825 (KIAA0825)
- HS6ST3 (heparan sulfate 6-O-sulfotransferase 3)
- ARHGAP22 (Rho GTPase activating protein 22)
- LOC339529
- PLXDC2 (plexin domain containing 2)
- MYSM1 (Myb like, SWIRM and MPN domains 1)
- UCHL3 (ubiquitin C-terminal hydrolase L3)
- TBC1D4 (TBC1 domain family member 4)
- LMO7 (LIM domain 7)
- RBFOX1 (RNA binding fox-1 homolog 1)
- VEPH1 (ventricular zone expressed PH domain containing 1)
- INSR (insulin receptor)
- SGF29 (SAGA complex associated factor 29)
- NUPR1 (nuclear protein 1, transcriptional regulator)
- LOC100506023
- OSCP1 (organic solute carrier partner 1)
- COMMD6 (COMM domain containing 6)
- TVP23B (trans-golgi network vesicle protein 23 homolog B)
- ZNRF1 (zinc and ring finger 1)
- CREB5 (cAMP responsive element binding protein 5)
- PCSK2 (proprotein convertase subtilisin/kexin type 2)
- MALRD1 (MAM and LDL receptor class A domain containing 1)
- SULT1A2 (sulfotransferase family 1A member 2)
- AKAP11 (A-kinase anchoring protein 11)
- SPAG16 (sperm associated antigen 16)
- KRT74 (keratin 74)
- CACNA1C (calcium voltage-gated channel subunit alpha1 C)
- USP5 (ubiquitin specific peptidase 5)
- GNB3 (G protein subunit beta 3)
- LINC00477 (long independently transcribed non-coding RNA 477)
- LHFPL6 (LHFPL tetraspan subfamily member 6)
- TPI1 (triosephosphate isomerase 1)
- DPP10 (dipeptidyl peptidase like 10)
- HDAC4 (histone deacetylase 4)
- LRRC23 (leucine rich repeat containing 23)
- TSNARE1 (t-SNARE domain containing 1)
- FRMD4B (FERM domain containing 4B)
- SVIL (supervillin)
- PDE4B (phosphodiesterase 4B)
- NEDD4L (NEDD4 like E3 ubiquitin protein ligase)
- CACNA2D1 (calcium voltage-gated channel auxiliary subunit alpha2delta 1)
- PACRG (parkin coregulated)
- NPSR1 (neuropeptide S receptor 1)
- PTPRT (protein tyrosine phosphatase receptor type T)
- CEP135 (centrosomal protein 135)
- DNAI3 (dynein axonemal intermediate chain 3)
- GRM7 (glutamate metabotropic receptor 7)
- COL5A1 (collagen type V alpha 1 chain)
- RETREG1 (reticulophagy regulator 1)
- PIK3R5 (phosphoinositide-3-kinase regulatory subunit 5)
- PSORS1C2 (psoriasis susceptibility 1 candidate 2)
- SLC9A9 (solute carrier family 9 member A9)
- CNTN1 (contactin 1)
- PBX1 (PBX homeobox 1)
- CAMK4 (calcium/calmodulin dependent protein kinase IV)
- SERPINF2 (serpin family F member 2)
- FMN1 (formin 1)
- SNTG1 (syntrophin gamma 1)
- SLIT3 (slit guidance ligand 3)
- VWA8 (von Willebrand factor A domain containing 8)
- RPTOR (regulatory associated protein of MTOR complex 1)
- EGFR (epidermal growth factor receptor)
- INPP4B (inositol polyphosphate-4-phosphatase type II B)
- EPHB1 (EPH receptor B1)
- ZNF622 (zinc finger protein 622)
- NOD1 (nucleotide binding oligomerization domain containing 1)
- SGSM2 (small G protein signaling modulator 2)
- PCDH9 (protocadherin 9)
- ZBTB41 (zinc finger and BTB domain containing 41)
- ASIC2 (acid sensing ion channel subunit 2)
- LTBP1 (latent transforming growth factor beta binding protein 1)
- PHLPP1 (PH domain and leucine rich repeat protein phosphatase 1)
- CAMK1D (calcium/calmodulin dependent protein kinase ID)
- GDNF (glial cell derived neurotrophic factor)
- FAM204A (family with sequence similarity 204 member A)
- KLHL29 (kelch like family member 29)
- NID1 (nidogen 1)
- COL19A1 (collagen type XIX alpha 1 chain)
- JAKMIP1 (janus kinase and microtubule interacting protein 1)
- ERC2 (ELKS/RAB6-interacting/CAST family member 2)
- LOC349160 (uncharacterized LOC349160)
- ALMS1 (ALMS1 centrosome and basal body associated protein)
- SULF1 (sulfatase 1)
- NCKAP5 (NCK associated protein 5)
- EDIL3 (EGF like and discoidin domains 3)
- ADGRL3 (adhesion G protein-coupled receptor L3)
- ENOX1 (ecto-NOX disulfide-thiol exchanger 1)
- IL12RB2 (interleukin 12 receptor subunit beta 2)
- CNTN5 (contactin 5)
- CDH13 (cadherin 13)
- OTOGL (otogelin like)
- NPAS3 (neuronal PAS domain protein 3)
- VPS4B (vacuolar protein sorting 4 homolog B)
- AAK1 (AP2 associated kinase 1)
- NRG3 (neuregulin 3)
- CCDC102B (coiled-coil domain containing 102B)
